# Inactivation, recovery and regulation of the phototransduction cascade

Organism: Rattus norvegicus
Source: Reactome, Enrichment Map gene sets
Note: members projected from human orthologs

Genes (28):
Calm3, Ppef1, Pde6b, Gnat1, Nmt1, Rgs9bp, Metap1, Pde6g, Guca1b, Guca1a, Rgs9, Pde6a, Sag, Grk1, Grk4, Cnga1, Camkmt, Gucy2f, Gnb5, Cngb1, Metap2, Rcvrn, Fntb, Nmt2, Gucy2e,
Fnta, Rho, Gngt1

Identifier: R-RNO-2514859.1
